Transcription factor: HIC2 (HIC ZBTB transcriptional repressor 2)
Species: Homo sapiens
Database: ChEA3, GTEx co-expression library
Content: the 300 genes whose expression follows the factor's most closely across GTEx samples

Co-expressed genes (300):
TBC1D26, PRR19, TOMM34, DBF4B, PPP6R1, GPR137, PRRC2A, SYCE1, DDX25, ANKRD19P, HIPK4, ABCA17P, PDXK, RETREG2, TRIM71, LIN28B, KLHDC9, HENMT1, ZNF571-AS1, LRRC73, CCDC157, LRRC56, TDRD5, SSX2IP, TDRD12,
TSNAXIP1, MOV10L1, SPATA33, TSPYL6, RNF17, STRN4, GUCA1A, DMRTC2, SUPT5H, IFT122, STAG3, LRRC27, PASD1, BAP1, DCAF4L2, STK31, MAJIN, ANKRD30BL, EGLN2, KIF24, TEX14, DNAL4, NPAP1, SMC1B, SUGP2,
ACTL8, MEIOB, ZNF541, DCAF4L1, ZNF473, DOT1L, ADAD2, MRGBP, KCTD13, DMRTB1, DDX4, GGA1, TLE4, NR6A1, CCDC172, TOPAZ1, ANHX, SRSF12, TTC21A, TMEM191C, DPEP3, SYCP3, ZCWPW1, SNAPC4, ASZ1,
EID3, PPP1R7, FKBP6, MAGEC2, KASH5, C5orf47, FBRS, SRRM2-AS1, STKLD1, SYNGR4, HORMAD2, TERB1, SCAND3, PRAME, RBMXL2, DMRT1, CCDC34, MAP1S, ELOF1, TESMIN, MEIOC, C19orf84, TUBB4B, LIAT1, DAZL,
ZFHX2, DRC2, QRICH2, PCSK4, PHKG2, FBXO15, SMKR1, MAGEB2, PRR23A, CCNA1, HSF2BP, YPEL1, RBM46, MORC1, GSTM3, TDRG1, MARCHF11, SYCP1, STPG1, KCTD19, MAGEC1, CCNY, DRC5, MAGEA4, LINC01664,
MEX3B, EXD1, CTCFL, TCAM1P, SSX3, WDR97, LRTOMT, RAE1, GARIN5A, LINC01206, SMG7, TSPYL5, PHF7, PPM1G, FMR1NB, TDRD1, COX8C, C2orf42, CEP43, YBX2, PKMYT1, LEF1-AS1, BRD8, CFAP184, MAEL,
KIF17, SYCE3, MEIOSIN, CCDC87, C9orf43, SLC25A31, PROCA1, TMEM239, ESX1, WBP2NL, TBPL1, TAF7L, SAMD15, LINC02076, COX6B2, DSCR8, SYCE2, LRWD1, LINC02901, DNAJC5G, NUP210L, MARCHF10, PCYT2, LINC00837, IHO1,
SRPK2, DBIL5P, PSMA8, CCDC136, GTSF1, VRK3, DAW1, TMEM191A, SPDYA, C20orf141, PASK, DNAAF8, ODF2, HORMAD1, TEX101, KLHDC3, FNDC11, WDR87, FBXO24, RBMXL3, IZUMO4, SPATA22, RFPL3S, DRICH1, ELP5,
ZPBP2, HSPA1L, LRRC36, GAPDHS, MED26, RNF138, OSCP1, DRC10, PRDM9, DPCD, RUVBL2, RPL10L, SPAG5, HSF5, TPTE2, TUBA3C, C5orf58, SLC9C2, DNAH8, PRM1, STPG3, TEX30, AURKC, ACTL7B, ACRBP,
KRABD1, EFCAB6, LINC01019, CABLES2, RAD51AP2, TBL2, TDRD9, DHX30, CATSPERG, ISG20L2, RAB11FIP5, GARIN5B, GRK4, TSGA10, SHCBP1L, KIF2C, C16orf82, WDR62, SLC25A3P1, UBE2S, IRGC, TNP1, LINC00567, UBL4B, ODAD4,
RNF151, KRT18P55, NRAV, PIWIL2, REXO1, DPY19L2P2, HDGFL1, ZNRF4, IQCF1, RNF32, SAYSD1, NUTM1, C18orf63, AGBL5, NOS2P3, ACTRT2, SBF1, PRR30, GLB1L, PRR22, PABPC3, OAZ3, FOXN4, TEX15, CCHCR1,
ODF1, LINC00661, CCDC158, ZMYND10, CNTD1, ACTL9, GDF9, CIMIP2A, KDM5B, SPACA4, KDM4D, SPEM2, GAS2L1P2, AXDND1, IQCF3, DRC7, SPEM1, LINC01606, DCC, C16orf90, CSNK1G2, FAR2P1, ZPBP, SPATA3-AS1, RGS22
